# SJ000111875

Organism: Homo sapiens
Source: DGIdb

Targets (6):
- ALDH1A1 (aldehyde dehydrogenase 1 family member A1): DTC
- EHMT2 (euchromatic histone lysine methyltransferase 2): DTC
- GAA (alpha glucosidase): DTC
- KDM4A (lysine demethylase 4A): DTC
- BAZ2B (bromodomain adjacent to zinc finger domain 2B): DTC
- KDM4E (lysine demethylase 4E): DTC
